GO term: endosome transport via multivesicular body sorting pathway
Species: Saccharomyces cerevisiae S288C
Database: Gene Ontology annotations
Description: The directed movement of substances from endosomes to lysosomes or vacuoles by a pathway in which molecules are sorted into multivesicular bodies, which then fuse with the target compartment.
Identifier: GO:0032509
Synonyms: endosome transport via MVB sorting pathway
Parent terms: is a endosomal transport; is a multivesicular body sorting pathway
Child terms with annotated genes: endosome to lysosome transport via multivesicular body sorting pathway (1); late endosome to vacuole transport via multivesicular body sorting pathway (51)
Aspect: biological process
Evidence codes: IBA biological aspect of ancestor; IEA electronic annotation; IMP mutant phenotype

Genes annotated directly (1):
- SNA3 (Sna3p): involved in, IMP PMID:22212814; IBA

Genes annotated directly: involved in, IBA (5):
DID2, DID4, SNA2, SNA4, VPS24

Genes annotated directly: involved in, IEA (4):
- MVB12 (ubiquitin-binding ESCRT-I subunit protein MVB12)
- SRN2 (ESCRT-I subunit protein SRN2)
- VPS28 (ESCRT-I subunit protein VPS28)
- VPS36 (ESCRT-II subunit protein VPS36)

Further genes annotated to more specific terms (48):
ELO2, YPT52, GGA1, EAR1, VPS8, COS2, MUK1, ENT3, DDI1, COS5, SNF7, PKH1, COS1, SSH4, VPS55, VPS27, VPS25, PKH2, COS6, SNF8, ELO3, SEC28, CCZ1, VPS9, COS4,
ENT5, RSP5, VPS20, VPS60, GGA2, IST1, COS8, VPS68, HSE1, TRE1, TRE2, VPS4, COS9, COS3, COS7, COS12, SEC27, VPS21, BRO1, MON1, VTA1, CDC48, COS10
